Gene set: SREBF1 human tf ARCHS4 coexpression
Species: Homo sapiens
Database: Enrichr library ARCHS4 TFs Coexp
Set type: genes whose expression correlates most with the named gene across public RNA-seq samples
Resource: http://amp.pharm.mssm.edu/archs4

Genes (299):
ABCD1, ACADVL, ACSS2, ACTN4, ADAM15, ADIPOR2, AGPAT3, AGRN, AKT1, AKT1S1, AKT2, ALDH4A1, ANAPC2, ANKRD52, AP1B1, AP3D1, APH1A, ARFGAP1, ARHGDIA, ARHGEF16, ATN1, ATP13A1, ATXN2L, BAG6, BCAM,
BCAR1, BCL9L, BLTP2, BOK, BOP1, BSG, BTBD2, CANT1, CAPN1, CAPN15, CAPNS1, CARM1, CASKIN2, CCDC85C, CD151, CDC42BPB, CDC42EP1, CENPB, CEP170B, CERS2, CHPF, CIC, CIZ1, CLCN7, CLPTM1,
CLUH, CNOT12, CNOT3, CORO1B, CPSF1, CYB561, DAG1, DAZAP1, DDR1, DLST, DNM2, DUS1L, DVL1, DVL3, EEF2, EIF3B, EIF4G1, ELMO3, EML3, EPHB4, EPHX1, EPN1, EPN3, EPS8L2, ERF,
ERGIC1, ESRP2, ESRRA, FASTK, FBRS, FBRSL1, FBXL19, FGFRL1, FLII, FURIN, FZR1, G6PD, GAA, GAK, GALNT2, GANAB, GAS2L1, GBF1, GCN1, GIPC1, GJD3, GNB2, GRINA, GTF3C1, HDGF,
HDLBP, HID1, HNRNPL, HNRNPUL1, HNRNPUL2-BSCL2, HSF1, HSPB1, HYOU1, IDUA, INF2, INPPL1, INTS1, IRAK1, IRF2BP1, ITPR3, JAG2, JUP, KDM5C, KHSRP, KIF1C, KIFC2, KLF16, KMT2B, LAMA5, LAMB2,
LAMP1, LDB1, LLGL2, LMF2, LRFN4, LRP5, LRRC45, LSR, LSS, LTBP3, LZTS2, MAFK, MAN1B1, MAN2C1, MAP2K2, MAP3K11, MAP3K6, MAZ, ME1, MGAT4B, MICALL2, MID1IP1, MINK1, MOGS, MTA1,
MXD4, MYBBP1A, MYO1C, NACC1, NCOR2, NDOR1, NDST1, NECTIN2, NELFB, NEURL4, NFE2L1, NFIC, NHERF2, NHSL3, NIBAN2, NOMO1, NOMO2, NOP9, NPDC1, NR2F6, NUCB1, NUMA1, OGFR, OPLAH, P4HB,
PC, PCNX3, PCYT2, PDXK, PFKL, PIEZO1, PIK3R2, PKD1P1, PKP3, PLCB3, PLCG1, PLEC, PLXNA1, PLXNB1, PLXNB2, PNPLA2, POLRMT, POR, PPP1R12C, PPP1R16A, PPP6R1, PRKCSH, PRPF19, PRR12, PRRC2A,
PSMD3, PTBP1, PTGES2, PTPA, PTPN23, PTPRF, RAB1B, RABL6, RAD23B, RAI1, RARG, RECQL4, REPIN1, RETSAT, REXO1, RHBDF1, RHOT2, RHPN1, RP11-5A19.5, RP11-958N24.1, RPS6KA4, RUSF1, RXRA, SACK1H, SAPCD2,
SBF1, SBNO2, SCAF1, SCAP, SCARB1, SCD, SCRIB, SCYL1, SDF4, SEC16A, SEC61A1, SEMA3F, SENP3, SEPTIN9, SGSM2, SH3GLB2, SLC1A5, SLC25A10, SLC27A4, SLC2A4RG, SLC38A10, SLC39A7, SLC4A2, SLC52A2, SLC7A5,
SMARCD2, SMG5, SNRNP70, SPATA20, SREBF2, SRRM2, SSH3, STK11, STRN4, SUPT6H, SYMPK, SYVN1, TAF1C, TAOK2, TBC1D9B, TKT, TMEM132A, TMEM184B, TMEM214, TMEM250, TMEM259, TMEM63B, TMEM94, TNRC18, TNS2,
TPCN1, TRAF7, TRIM28, TSC2, TSPAN17, U2AF2, ULK1, UPF1, USF2, USP19, VARS1, VWA1, WDR81, WIZ, ZBTB7B, ZC3H7B, ZDHHC5, ZDHHC8, ZMIZ2, ZNF316, ZNF512B, ZNF598, ZNF768, ZNF865
